KEGG_CYSTEINE_AND_METHIONINE_METABOLISM
Homo sapiens, MSigDB 2026.2.Hs, KEGG legacy pathways

Cysteine and methionine metabolism. Cysteine and methionine are sulfur-containing amino acids. Cysteine is synthesized from serine through different pathways in different organism groups. In bacteria and plants, cysteine is converted from serine (via acetylserine) by transfer of hydrogen sulfide. In animals, methionine-derived homocysteine is used as sulfur source and its condensation product with serine (cystathionine) is converted to cysteine. Cysteine is metabolized to pyruvate in multiple routes. Methionine is an essential amino acid, which animals cannot synthesize. In bacteria and plants, methionine is synthesized from aspartate. S-Adenosylmethionine (SAM), synthesized from methionine and ATP, is a methyl group donor in many important transfer reactions including DNA methylation for regulation of gene expression. SAM may also be used to regenerate methionine in the methionine salvage pathway.

Exact source: hsa00270

Members (34):
MTAP, AHCY, APIP, TAT, DNMT3L, MAT1A, SDS, CTH, SMS, TRDMT1, SRM, ADI1, DNMT1, BHMT, DNMT3B, GOT2, CBS, CDO1, MAT2A, LDHC, MAT2B, ENOPH1, AHCYL2, LDHAL6A, MTR,
AMD1, GOT1, LDHB, LDHA, MPST, DNMT3A, LDHAL6B, IL4I1, AHCYL1
